Organism: Homo sapiens
Source: ChEA3 tissue library, lymphatic
Content: genes co-expressed with the factor in samples of this tissue

Co-expressed genes (300):
GTF2E1, FAM222B, RTL10, PRR11, MED1, LEO1, AP3M1, CKAP2, TRIM24, RP11-1012A1.7, EIF3FP1, HHIP, CHCHD4P4, HSP90AB2P, NLGN4Y, HMGA1P1, COX6A1P2, RP13-254B10.1, RPL13AP5, RPL36AP15, RP11-212D19.4, FTH1P15, MRPL50P2, RP11-403B2.10, GS1-184P14.2,
ATP6V1G3, LAMP3, AC009065.1, RP11-466H18.1, PRORP, CMTR2, VIPAS39, RPL36AP55, ZNF260, PSMD12P1, RWDD4P2, RPL12P25, GOLPH3L, RP13-444K19.1, POLR3B, RPL37P6, MRPL30, RP11-3J10.7, SNRPFP1, RPSAP73, RHOT1P3, CCNK, SUMO1P4, SNRPEP4, RPS26P6,
RP11-598P20.5, PRDM10, TULP3, RPL6P27, RP3-399J4.2, LSM12, HNRNPC, RP11-137J7.3, RP11-717K11.2, ZMYND8, CLIP3, LL0XNC01-221F2.2, ABBA01000934.1, MAB21L2, FOXM1, RP11-216L13.17, VN1R81P, NONO, GARIN2, STK32B, HSPE1P3, MSH3, COX20P1, TP53, RP11-85G20.2,
ANP32AP1, OR7E39P, CNOT7, RHNO1, IGF2BP2, CD99, FDX1P1, AC111155.1, RPS26P15, PLBD2, SCRN1, FOXJ3, ELAC1, RP11-101E5.7, FABP5P7, OLA1, CPSF2, CKS1BP3, RP4-576H24.4, DCAF17, PLP2, TRIM5, CCNYL1, RP11-51F16.8, SEC63P1,
CD2AP, SRPK2, RAB7A, CSTF3, HMGB1P4, CTD-2666L21.3, CAPRIN1, PLEKHA8P1, RP11-244H3.4, HNRNPA3P10, FASTKD5, KDM4E, ARHGAP42P3, RP3-382I10.7, TIGD6, CLEC1A, RP1-317E23.6, ZFR, TNIK, AWAT2, NKIRAS2, RALA, ANLN, UBE2SP1, TRIM44,
HMGN2P6, ANKRD17, DIMT1, PHF23, OGFOD1, AC007919.18, FIP1L1, SLC4A11, CLDN11, PRRC1, HOXB8, ETAA1, KIF20A, BRAP, RPS26P2, UXS1, STATH, SQLE, ZDHHC22, R3HDM1, RP5-961K14.1, OTOF, HERC2P7, EFCAB14, YME1L1,
MBLAC2, CTA-313A17.3, UBE2V1, RP1-273G13.1, ATF2, PARP1P1, VEZT, CTD-2269E23.2, NRAS, NAP1L1P1, SKA3, RP11-889L3.4, HSP90B1, NCK1, SECISBP2L, DLGAP5, G2E3, TSLIG3A, TMEM123, RAB6A, CERS1, RP11-174O3.1, RP11-760D2.7, PIGCP1, GNAI2,
HSP90B3P, CTD-2135J3.4, TMEM233, MAP7D3, SORBS2, C9orf43, SMG7, RP11-548K12.10, ZNF33A, RP11-651P23.4, AGGF1, SNCB, NEU3, HMGN2P31, GOLGA6L7, RPL12P38, TMX2P1, GPR143, NUP50, DUSP18, ICE2, CTD-2515C13.1, ELF4, SELENOI, TIMCC,
HNRNPR, VPS33A, NFE2L3, FXR1, UBE2G1, AP000275.65, RP11-510M2.7, KPNA3, ANAPC1, ZDHHC14, SRP9P1, GKN2, PMS2P3, ZFP62, RPS24P13, ZFP64, GLCE, PRXL2B, ULBP3, CHD8, RBM12, RPL36AP41, RWDD2B, GNRHR2P1, KRR1,
RHOQP1, NDUFAF7, RP11-198M15.1, ERCC6L, ZNF776, EEF1A1P34, PUM3, SEC23IP, GFM2, MT-ND5, DCAF7, DYNC1LI1, EIF3J, CACNG6, THRAP3, FBXW11P1, SKA2, ANKHD1-EIF4EBP3, CLDN24, MSN, TRIM37, GLRA2, SMARCAD1, RP11-713H12.1, SERTM1,
CMTM1, BMP4, RTCA, TAF5, SLC24A1, E2F7, TAF4, SUV39H2, TSPY5P, SPATA12, DDAH1, CBLL1, CEP55, ZNF449, ASB7, SPDYE3, ARPP19, RP11-805F19.4, PDIK1L, PPAT, DROSHA, ZNF138, UTP14A, MAX, RP11-386G11.11,
BFAR, NANOS3, RFX7, SSX2B, HMGB1P18, GORASP2, OTUD6B, MPV17, EFEMP1, MFRP, SRP72, PRMT6, TSPAN18, WAC, AMMECR1, CALM3, BCAR1P2, MTREX, METTL27, MTMR9, ATP4B, PURG, AC108463.2, CEACAM1, RP11-665C16.9

Transcription factor: HOMEZ (homeobox and leucine zipper encoding)
